congenital myasthenic syndrome 18
Homo sapiens, GenCC gene-disease validity submissions

Identifier: MONDO:0014590

Genes (1):
- SNAP25 (synaptosome associated protein 25): strong (autosomal dominant, Labcorp Genetics (formerly Invitae)) PMID:25381298 PMID:29056461; limited (autosomal dominant, PanelApp Australia) PMID:17283335 PMID:25003006; definitive (autosomal dominant, G2P) PMID:29100083 PMID:33299146
